# Hypomyelination with brain stem and spinal cord involvement and leg spasticity ORPHA:363412

Organism: Homo sapiens
Source: Enrichr library Orphanet Augmented 2021
Set type: genes associated with a disease
Resource: http://www.orphadata.org/

Genes (101):
BTF3, SNRPB2, ACTL6A, XRCC5, RPS27A, GPN3, MRPL39, OLA1, TOMM5, ILF2, NOC3L, DDX18, NEDD1, NIFK, UBA2, RAN, METTL5, NUP37, SET, SF3B6, ABCE1, VTA1, CLNS1A, PSMA2, ZC3H15,
CCT8, G3BP1, RTRAF, DENR, EIF2S2, YEATS4, GLO1, PSMA1, PSMC2, SUMO2, MRPL1, METAP2, MMADHC, CEBPZ, PMPCB, EEF1B2, AK6, NUDT21, DCAF13, CETN3, PRPF40A, HAT1, TRMT10C, CENPQ, EIF3E,
NPM1, NAE1, TFAM, RPF2, EIF3M, PSMA4, CPSF3, RSL1D1, NSA2, EIF2A, INTS13, TMX1, RSL24D1, MRPL3, NOP58, TSN, CCT4, SNRPE, KARS1, BRIX1, DARS1, MRPL47, SSB, VBP1, PSMA3,
SNRPG, EIF3H, PSMD14, PWP1, EIF2S1, POLR1F, NOL11, EEF1E1, AIMP1, WDR43, ZCRB1, NUP54, TMA16, LSM5, SERBP1, RPL7, HNRNPR, CEP20, SRP72, CBX3, DEK, TCEA1, DDX50, VDAC2, SSBP1,
C11orf58
